# meiotic strand invasion involved in reciprocal meiotic recombination

Organism: Mus musculus
Source: Gene Ontology annotations
Aspect: biological process
Evidence codes: IBA biological aspect of ancestor

The cell cycle process in which double strand breaks are formed and repaired through a double Holliday junction intermediate resulting in meiotic recombination. Meiotic recombination is the cell cycle process in which double strand breaks are formed and repaired through a double Holliday junction intermediate.

Genes annotated directly (1):
- Psmc3ip (proteasome (prosome, macropain) 26S subunit, ATPase 3, interacting protein): involved in, IBA

Identifier: GO:0010774
Parent terms: is a meiotic strand invasion; part of reciprocal meiotic recombination
